Central Nervous System
Homo sapiens, miEAA, miRWalk Organs mature

microRNAs (9):
- hsa-miR-1-3p
- hsa-miR-124-3p
- hsa-miR-125a-5p
- hsa-miR-133b
- hsa-miR-137-3p
- hsa-miR-19b-3p
- hsa-miR-29a-3p
- hsa-miR-302b-5p
- hsa-miR-323a-3p
